# GO0006606 protein import into nucleus

Organism: Homo sapiens
Source: miEAA, miRWalk GO mature

microRNAs (77):
hsa-miR-16-5p, hsa-miR-484, hsa-miR-26a-5p, hsa-miR-373-3p, hsa-let-7g-5p, hsa-miR-204-5p, hsa-miR-532-3p, hsa-miR-320a-3p, hsa-miR-125b-5p, hsa-miR-20a-5p, hsa-miR-140-5p, hsa-miR-378a-3p, hsa-miR-3200-3p, hsa-miR-744-5p, hsa-miR-361-5p, hsa-miR-20b-5p, hsa-miR-1914-3p, hsa-miR-337-3p, hsa-miR-504-5p, hsa-miR-1296-5p, hsa-miR-766-3p, hsa-miR-107, hsa-miR-155-5p, hsa-miR-708-5p, hsa-miR-128-3p,
hsa-miR-877-3p, hsa-miR-335-5p, hsa-miR-222-3p, hsa-let-7b-5p, hsa-miR-148b-3p, hsa-miR-93-5p, hsa-miR-622, hsa-miR-455-3p, hsa-miR-9-5p, hsa-miR-1236-3p, hsa-miR-124-3p, hsa-miR-7-5p, hsa-miR-17-5p, hsa-miR-940, hsa-miR-130b-3p, hsa-miR-92a-3p, hsa-miR-183-5p, hsa-miR-615-3p, hsa-miR-106b-5p, hsa-let-7c-5p, hsa-miR-181b-5p, hsa-let-7a-5p, hsa-miR-34a-5p, hsa-miR-149-5p, hsa-miR-103a-3p,
hsa-let-7e-5p, hsa-miR-378a-5p, hsa-miR-662, hsa-miR-192-5p, hsa-miR-296-3p, hsa-miR-423-3p, hsa-miR-21-5p, hsa-miR-26b-5p, hsa-miR-375-3p, hsa-miR-106b-3p, hsa-miR-1229-3p, hsa-miR-30c-5p, hsa-miR-339-5p, hsa-miR-215-5p, hsa-miR-186-5p, hsa-miR-98-5p, hsa-miR-324-5p, hsa-miR-340-5p, hsa-miR-1-3p, hsa-miR-33a-5p, hsa-miR-760, hsa-miR-1180-3p, hsa-miR-421, hsa-miR-30a-5p, hsa-miR-1226-3p,
hsa-miR-652-3p, hsa-miR-324-3p
